positive regulation of nucleocytoplasmic transport
Canis lupus familiaris, Gene Ontology annotations

Any process that activates or increases the frequency, rate or extent of the directed movement of substances between the nucleus and the cytoplasm.

Identifier: GO:0046824
Synonyms: up regulation of nucleocytoplasmic transport; up-regulation of nucleocytoplasmic transport; upregulation of nucleocytoplasmic transport
Parent terms: is a positive regulation of intracellular transport; is a regulation of nucleocytoplasmic transport
Regulates: positively regulates nucleocytoplasmic transport
Child terms with annotated genes: positive regulation of protein import into nucleus (22); positive regulation of protein export from nucleus (10); positive regulation of RNA export from nucleus (3)
Aspect: biological process
Evidence codes: IEA electronic annotation

Genes annotated directly (2):
- TPR (translocated promoter region, nuclear basket protein): involved in, IEA
- NEDD4 (NEDD4 E3 ubiquitin protein ligase): involved in, IEA

Further genes annotated to more specific terms (32):
ANP32B, BAG3, CAMK1, CDH1, CHP2, DHX9, DMAP1, ECT2, EFCAB7, EP300, GAS6, HCLS1, HDAC3, IPO5, KHDRBS1, LEP, MAVS, MLLT6, NRDE2, PIK3R2, PRKCD, PRKD1, PTPN22, RAN, RAPGEF3,
RBM22, SIRT6, TGFB1, TRIM28, UBR5, XPO4, ZPR1
